# phospholipid binding

Organism: Escherichia coli K-12
Source: Gene Ontology annotations
Aspect: molecular function
Evidence codes: IDA direct assay

Binding to a phospholipid, a class of lipids containing phosphoric acid as a mono- or diester.

Genes annotated directly (6):
- lpxB (lipid A disaccharide synthase): enables, IDA PMID:19883124
- matP (macrodomain Ter protein): enables, IDA PMID:31138739
- mlaD (intermembrane phospholipid transport system, substrate binding protein MlaD): enables, IDA PMID:27529189
- pspA (phage shock protein A): enables, IDA PMID:17725563
- pssA (phosphatidylserine synthase): enables, IDA PMID:10692325
- zapE (cell division protein ZapE): enables, IDA PMID:34646253

Complexes and other annotated entities (1):
- MlaFEDB lipid transport complex: enables, IDA PMID:27529189

Further genes annotated to more specific terms (4):
ubiG bamE nhaA murJ

Identifier: GO:0005543
Parent terms: is a lipid binding
Child terms with annotated genes: phosphatidylglycerol binding (4)
